# actin rod assembly

Organism: Homo sapiens
Source: Gene Ontology annotations
Aspect: biological process
Evidence codes: IDA direct assay; IMP mutant phenotype

The assembly of actin rods, a cellular structure consisting of parallel, hexagonally arranged actin tubules.

Genes annotated directly (2):
- HSP90B1 (heat shock protein 90 beta family member 1): acts upstream of or within, IDA PMID:19000834
- PDXP (pyridoxal phosphatase): acts upstream of or within, IDA PMID:19000834; IMP PMID:19000834

Identifier: GO:0031247
Parent terms: is a actin filament bundle assembly
